Phenotype: posterior fascicle
Species: Drosophila melanogaster
Database: FlyBase phenotype annotations (phenotypic class, or the anatomical structure affected)

Genes whose perturbation gives this phenotype (3):
- DCTN1-p150 (Dynactin 1, p150 subunit): DCTN1-p150<t.hs> PMID:10564267
- Khc (Kinesin heavy chain): Khc<16> PMID:10564267
- Dhc64C (Dynein heavy chain 64C): Dhc64C<6-10> PMID:10564267
